Organism: Saccharomyces cerevisiae S288C
Source: Gene Ontology annotations
Aspect: biological process
Evidence codes: IEA electronic annotation; IMP mutant phenotype

Genes annotated directly (2):
- RGI1 (Rgi1p): involved in, IMP PMID:20567505; IEA
- RGI2 (Rgi2p): involved in, IMP PMID:20567505; IEA

Further genes annotated to more specific terms (27):
SNX4, GLC8, AAP1, ATG18, GLG2, PGM2, ATG3, HSV2, ATG2, ATG45, SGA1, YPI1, PGM1, UGP1, ATG12, GIP2, GLC3, PPG1, GLG1, SHP1, GPH1, GSY1, GAC1, ATG21, YHL012W,
GDB1, GSY2

GO term: energy reserve metabolic process
The chemical reactions and pathways by which a cell derives energy from stored compounds such as fats or glycogen.
Identifier: GO:0006112
Synonyms: energy reserve metabolism
Parent terms: is a energy derivation by oxidation of organic compounds
Child terms with annotated genes: glycogen metabolic process (27)
